# Fanconi renotubular syndrome 5

Organism: Xenopus laevis
Source: Alliance of Genome Resources disease annotations
Evidence codes: IEA electronic annotation

A Fanconi syndrome that is characterized by proximal renotubular dysfunction from birth, followed by progressive kidney disease and pulmonary fibrosis and that has material basis in homozygous mutation in the NDUFAF6 gene on chromosome 8q22.

Associated genes (2):
- ndufaf6.S (NADH:ubiquinone oxidoreductase complex assembly factor 6 S homeolog): implicated via orthology, IEA based on NDUFAF6 (Hsa)
- ndufaf6.L (NADH:ubiquinone oxidoreductase complex assembly factor 6 L homeolog): implicated via orthology, IEA based on NDUFAF6 (Hsa)

Identifier: DOID:0080761
Synonyms: Acadian-variant Fanconi syndrome; FRTS5
Parent terms: is a autosomal recessive disease; is a Fanconi syndrome
